# lipid transporter activity (GO:0005319)

Organism: Mus musculus
Source: miEAA, GO Annotations indirect mature

microRNAs (35):
- mmu-miR-669h-3p
- mmu-miR-290a-5p
- mmu-miR-381-3p
- mmu-miR-124-3p
- mmu-miR-292a-5p
- mmu-miR-669f-3p
- mmu-miR-329-3p
- mmu-miR-362-3p
- mmu-miR-546
- mmu-miR-466n-3p
- mmu-miR-26a-5p
- mmu-miR-411-5p
- mmu-miR-669i
- mmu-miR-448-3p
- mmu-miR-297b-3p
- mmu-miR-466a-3p
- mmu-miR-345-3p
- mmu-miR-466d-3p
- mmu-miR-669j
- mmu-miR-467g
- mmu-miR-451a
- mmu-miR-466i-3p
- mmu-miR-1892
- mmu-miR-467f
- mmu-miR-669b-5p
- mmu-miR-466f-3p
- mmu-miR-669m-3p
- mmu-miR-26b-5p
- mmu-miR-5120
- mmu-miR-340-5p
- mmu-miR-9-5p
- mmu-miR-669k-3p
- mmu-miR-539-3p
- mmu-miR-323-3p
- mmu-miR-466e-3p
